ISLR2 (Homo sapiens): relations recorded in curated interaction databases

ISLR2 interacts with BRD3 (BioGRID) [PMID 31753913]; EMP1 (IntAct/BioGRID) [PMID 32296183]; LAPTM4B (IntAct/BioGRID) [PMID 32296183]; MAPT (IntAct) [PMID 35063084]; MRAP2 (IntAct/BioGRID) [PMID 32296183]; NKG7 (IntAct/BioGRID) [PMID 32296183]; NTRK1 (BioGRID) [PMID 25921289]; STRIT1 (IntAct) [PMID 32296183]; UPK1B (IntAct/BioGRID) [PMID 32296183].
ISLR2 is in a complex with ROCK1 (CORUM) [PMID 29739947].